Gene list: Methylmalonic acidemia
Species: Homo sapiens
Database: Harmonizome dataset CTD Gene-Disease Associations
Description: An organic acidemia that involves an accumulation of methylmalonic acid in the blood. (Human Disease Ontology, DOID_14749)
Link: http://ctdbase.org/detail.go?type=disease&acc=MESH:C537358
Set type: disease
Association: gene-disease associations by manual literature curation
Measurement: association by literature curation

Genes (10):
SOD2, SUCLG2, CYCS, SEPTIN11, SEPTIN2, GPD2, MMUT, CRABP2, ACSF3, CAVIN1
